# abnormal spleen development

Organism: Mus musculus
Source: Mouse Genome Informatics, Mammalian Phenotype annotations of single-gene genotypes

aberrant formation or incomplete differentiation of the organ that filters blood and stores red corpuscles and platelets

Genes whose perturbation gives this phenotype (5):
- Slc40a1 (solute carrier family 40 (iron-regulated transporter), member 1): Slc40a1<Pcm>/Slc40a1<Pcm> PMID:15342464; Slc40a1<Pcm>/Slc40a1<+> PMID:15342464
- Tcf21 (transcription factor 21): Tcf21<tm1Eno>/Tcf21<tm1Eno> PMID:10944221; Tcf21<tm2Eno>/Tcf21<tm2Eno> PMID:10944221
- Tlx1 (T cell leukemia, homeobox 1): Tlx1<tm1Sjk>/Tlx1<tm1Sjk> PMID:7908720; Tlx1<tm1Thr>/Tlx1<tm1Thr> PMID:7555717
- Twsg1 (twisted gastrulation BMP signaling modulator 1): Twsg1<tm1Nosa>/Twsg1<tm1Nosa> PMID:12665593
- Wt1 (WT1 transcription factor): Wt1<tm1Jae>/Wt1<tm1Jae> PMID:10469569

Identifier: MP:0009323
Synonyms: abnormal spleen formation; abnormal spleen organogenesis; abnormal splenic development; spleen dysgenesis; splenic dysgenesis
Parent terms: is a abnormal spleen morphology; is a abnormal immune system development
Child terms with annotated genes: abnormal spleen mesenchyme morphology (1)
